natural killer cell tolerance induction
Canis lupus familiaris, Gene Ontology annotations

Tolerance induction of natural killer cells.

Identifier: GO:0002519
Synonyms: NK cell tolerance induction
Parent terms: is a tolerance induction
Aspect: biological process
Evidence codes: IEA electronic annotation

Genes annotated directly (1):
- HAVCR2 (hepatitis A virus cellular receptor 2): involved in, IEA
